GO term: positive regulation of cell cycle G1/S phase transition
Species: Homo sapiens
Database: Gene Ontology annotations
Description: Any signaling pathway that activates or increases the activity of a cell cycle cyclin-dependent protein kinase to modulate the switch from G1 phase to S phase of the cell cycle.
Identifier: GO:1902808
Synonyms: up regulation of cell cycle G1/S phase transition; up-regulation of cell cycle G1/S phase transition; upregulation of cell cycle G1/S phase transition
Parent terms: is a positive regulation of cell cycle phase transition; is a regulation of cell cycle G1/S phase transition
Regulates: positively regulates cell cycle G1/S phase transition
Child terms with annotated genes: positive regulation of G1/S transition of mitotic cell cycle (51)
Aspect: biological process
Evidence codes: IBA biological aspect of ancestor; IC inferred by curator; IDA direct assay; IEA electronic annotation; IMP mutant phenotype; ISS sequence or structural similarity

Genes annotated directly (13):
- CDC73 (cell division cycle 73): involved in, IMP PMID:15923622
- DDRGK1 (DDRGK domain containing 1): involved in, IC PMID:23675531
- EZH2 (enhancer of zeste 2 polycomb repressive complex 2 subunit): involved in, IMP PMID:18713946
- GLI1 (GLI family zinc finger 1): involved in, IDA (occurs in cardiac muscle cell) PMID:28583401
- NANOGP8 (Nanog homeobox retrogene P8): involved in, IDA PMID:16623708
- PAF1 (PAF1 component of Paf1/RNA polymerase II complex): involved in, IMP PMID:15923622
- PAGR1 (PAXIP1 associated glutamate rich protein 1): involved in, IMP PMID:19039327; IBA
- PKP3 (plakophilin 3): involved in, ISS; IEA
- PLCG2 (phospholipase C gamma 2): involved in, ISS (occurs in hepatocyte)
- SACK1D (scaffolding CK1 anchoring protein D): involved in, IMP PMID:25646692; IBA
- STXBP4 (syntaxin binding protein 4): involved in, IMP PMID:19451233
- TBX2 (T-box transcription factor 2): involved in, IEA
- TP63 (tumor protein p63): involved in, IMP PMID:19451233

Further genes annotated to more specific terms (51):
MIR29A, PIM1, MIR520A, MIR221, PTENP1-AS, RRM1, CPSF3, CCND1, EIF4G1, CPAP, AKT1, CCND3, PLCB1, FGF10, MBLAC1, MIR214, CCNE2, ADAM17, MIR520H, EGFR, STIL, STOX1, LSM11, DDR2, RRM2,
CCND2, AIF1, MIR495, CDC6, RPTOR, TERT, DDX3X, KMT2E, SASS6, LSM10, CYP1A1, MIR222, MIR519D, ADAMTS1, CCNE1, MIR515-1, RGCC, MIR208A, UBE2E2, TFDP1, KCNA5, MTBP, CDK10, ANKRD17, MIR372,
RDX
